deoxyribose-phosphate aldolase activity
Sus scrofa, Gene Ontology annotations

Catalysis of the reaction: 2-deoxy-D-ribose 5-phosphate = D-glyceraldehyde 3-phosphate + acetaldehyde.

Identifier: GO:0004139
Parent terms: is a aldehyde-lyase activity
Aspect: molecular function
Evidence codes: IBA biological aspect of ancestor; IEA electronic annotation

Genes annotated directly (1):
- DERA (deoxyribose-phosphate aldolase): enables, IEA; IBA
